Organism: Nakaseomyces glabratus CBS 138
Source: Gene Ontology annotations
Aspect: biological process
Evidence codes: IEA electronic annotation

Genes annotated directly (2):
- CAGL0M07546g: acts upstream of or within, IEA
- CAGL0J09746g: acts upstream of or within, IEA

Further genes annotated to more specific terms (18):
CAGL0A00847g, CAGL0B01881g, CAGL0C01441g, CAGL0C03784g, CAGL0H02431g, CAGL0H03817g, CAGL0H05093g, CAGL0H05863g, CAGL0H07733g, CAGL0H07865g, CAGL0H10252g, CAGL0I07667g, CAGL0K01991g, CAGL0K09416g, CAGL0L04026g, CAGL0M06369g, CAGL0M06809g, CAGL0M13431g

GO term: tRNA modification
The covalent alteration of one or more nucleotides within a tRNA molecule to produce a tRNA molecule with a sequence that differs from that coded genetically.
Identifier: GO:0006400
Parent terms: is a tRNA processing; is a RNA modification
Child terms with annotated genes: tRNA wobble base modification (9); tRNA methylation (6); wybutosine biosynthetic process (1); tRNA thio-modification (4)
